# gm1

Organism: Homo sapiens
Source: Harmonizome dataset GeneRIF Biological Term Annotations
Set type: biological term
Association: gene-biological term associations from literature-supported statements describing functions of genes
Measurement: association by literature curation

Genes (22):
JUN CDH2 GLTP ITGB1 CD99 APP VAV1 GRB2 ZAP70 GLB1 SRI ANXA7 MAPK8 LGALS3 CXCR4 CFTR STOM LCK CKAP4 CD247 PTPRC CXCL12
